# L-glutamate biosynthetic process

Organism: Aspergillus nidulans FGSC A4
Source: Gene Ontology annotations
Aspect: biological process
Evidence codes: IBA biological aspect of ancestor; IEA electronic annotation

The chemical reactions and pathways resulting in the formation of L-glutamate, the L enantiomer anion of 2-aminopentanedioic acid.

Genes annotated directly (2):
- ANIA_05134 (glutamate synthase (NADH)): involved in, IBA; IEA
- gdhA: involved in, IBA

Identifier: GO:0097054
Synonyms: L-glutamate anabolism; L-glutamate biosynthesis; L-glutamate formation; L-glutamate synthesis
Parent terms: is a glutamate metabolic process; is a glutamate family amino acid biosynthetic process; is a dicarboxylic acid biosynthetic process
